# vesicle-mediated transport

Organism: Mus musculus
Source: miEAA, miRPathDB GO Biological process mature

microRNAs (4):
mmu-miR-3964, mmu-miR-133b-3p, mmu-miR-378b, mmu-miR-878-3p
